Gene set: Uterine_endometrium (part 4 of 4)
Species: Homo sapiens
Database: Enrichr library Jensen TISSUES
Set type: genes or proteins expressed in a tissue or cell type
Resource: http://tissues.jensenlab.org/

Genes, continued:
SETD7, SETD9, SETDB2, SETX, SEZ6, SEZ6L2, SF3A1, SF3A2, SF3A3, SF3B1, SF3B2, SF3B3, SF3B4, SF3B5, SF3B6, SFMBT1, SFMBT2, SFN, SFPQ, SFRP1, SFRP4, SFRP5, SFSWAP, SFT2D1, SFTPA1,
SFTPB, SFTPC, SFXN1, SFXN2, SFXN3, SFXN4, SFXN5, SGCA, SGCB, SGCG, SGF29, SGK1, SGMS1, SGMS2, SGO1, SGO2, SGPL1, SGPP1, SGSH, SGSM1, SGSM2, SGSM3, SGTA, SGTB, SH2B2,
SH2B3, SH2D1B, SH2D3A, SH2D4A, SH2D4B, SH2D5, SH2D6, SH3BGRL, SH3BGRL2, SH3BP2, SH3BP5L, SH3D19, SH3GL1, SH3GL2, SH3GLB1, SH3GLB2, SH3KBP1, SH3PXD2A, SH3PXD2B, SH3RF2, SH3RF3, SH3TC1, SH3TC2, SH3YL1, SHANK1,
SHANK3, SHARPIN, SHB, SHC1, SHC2, SHC3, SHCBP1L, SHE, SHF, SHFL, SHH, SHISA3, SHISA4, SHISA5, SHISA6, SHISA7, SHKBP1, SHLD2, SHMT1, SHMT2, SHOC1, SHPK, SHPRH, SHROOM2, SHROOM3,
SHROOM4, SHTN1, SIAE, SIAH1, SIDT1, SIGIRR, SIGLEC10, SIGLEC5, SIGLEC8, SIGLEC9, SIGLECL1, SIGMAR1, SIK1, SIK3, SIKE1, SIL1, SIM1, SIM2, SIN3A, SIN3B, SIPA1, SIPA1L1, SIPA1L2, SIPA1L3, SIRAL1,
SIRAL2, SIRPA, SIRPB2, SIRPD, SIRT1, SIRT3, SIRT4, SIRT5, SIRT7, SIT1, SIX2, SIX5, SKA1, SKA2, SKA3, SKAP1, SKIC3, SKIC8, SKIDA1, SKIL, SKOR1, SKOR2, SKP1, SKP2, SLA,
SLAIN1, SLAMF6, SLAMF7, SLAMF9, SLBP, SLC10A3, SLC10A4, SLC11A2, SLC12A1, SLC12A2, SLC12A4, SLC12A6, SLC12A7, SLC12A8, SLC13A1, SLC13A3, SLC13A5, SLC14A2, SLC15A1, SLC15A4, SLC16A1, SLC16A14, SLC16A2, SLC16A3, SLC16A4,
SLC16A6, SLC16A7, SLC16A9, SLC17A3, SLC17A4, SLC17A5, SLC17A6, SLC18A2, SLC18B1, SLC19A2, SLC19A3, SLC1A1, SLC1A3, SLC1A4, SLC1A5, SLC20A1, SLC20A2, SLC22A14, SLC22A16, SLC22A17, SLC22A2, SLC22A23, SLC22A24, SLC22A3, SLC23A3,
SLC24A2, SLC24A3, SLC25A1, SLC25A10, SLC25A11, SLC25A12, SLC25A13, SLC25A15, SLC25A17, SLC25A2, SLC25A21, SLC25A22, SLC25A24, SLC25A26, SLC25A27, SLC25A29, SLC25A30, SLC25A32, SLC25A33, SLC25A37, SLC25A38, SLC25A48, SLC25A53, SLC26A1, SLC26A2,
SLC26A6, SLC26A8, SLC27A1, SLC27A3, SLC27A4, SLC27A6, SLC28A3, SLC29A1, SLC29A2, SLC29A3, SLC2A1, SLC2A14, SLC2A3, SLC2A5, SLC2A6, SLC2A8, SLC2A9, SLC30A1, SLC30A10, SLC30A2, SLC30A5, SLC30A6, SLC30A7, SLC30A9, SLC31A1,
SLC31A2, SLC33A1, SLC34A2, SLC35A2, SLC35B3, SLC35B4, SLC35D2, SLC35E2B, SLC35F3, SLC35F4, SLC35F5, SLC35F6, SLC35H1, SLC36A1, SLC36A4, SLC37A1, SLC37A2, SLC37A3, SLC38A1, SLC38A10, SLC38A11, SLC38A12, SLC38A2, SLC38A4, SLC38A6,
SLC38A7, SLC39A14, SLC39A2, SLC39A3, SLC39A5, SLC39A6, SLC39A8, SLC39A9, SLC41A1, SLC41A3, SLC43A1, SLC43A3, SLC44A2, SLC44A5, SLC46A2, SLC46A3, SLC47A1, SLC47A2, SLC4A11, SLC4A1AP, SLC4A2, SLC4A4, SLC4A5, SLC4A7, SLC4A8,
SLC4A9, SLC50A1, SLC51A, SLC51B, SLC52A1, SLC52A3, SLC5A11, SLC5A5, SLC60A2, SLC61A1, SLC66A1LP, SLC67A2, SLC68A1, SLC6A1, SLC6A11, SLC6A12, SLC6A14, SLC6A15, SLC6A17, SLC6A20, SLC6A3, SLC6A5, SLC6A6, SLC6A7, SLC6A8,
SLC6A9, SLC75A1, SLC7A1, SLC7A10, SLC7A2, SLC7A3, SLC7A4, SLC7A5, SLC7A6OS, SLC8A1, SLC8A3, SLC9A1, SLC9A2, SLC9A5, SLC9A6, SLC9A7, SLC9A8, SLC9A9, SLC9B1, SLC9B2, SLC9D1, SLCO4A1, SLCO4C1, SLCO5A1, SLF1,
SLF2, SLFN11, SLFN12L, SLFN14, SLFN5, SLIRP, SLIT1, SLIT2, SLITRK2, SLITRK3, SLITRK4, SLITRK5, SLITRK6, SLK, SLMAP, SLN, SLPI, SLTM, SLU7, SLX1B, SLX4, SLX4IP, SLX9, SMAD1, SMAD2,
SMAD4, SMAD5, SMAD7, SMAD9, SMAGP, SMAP1, SMAP2, SMARCA2, SMARCA4, SMARCA5, SMARCAD1, SMARCAL1, SMARCB1, SMARCC1, SMARCC2, SMARCD1, SMARCD3, SMARCE1, SMC1A, SMC4, SMC5, SMC6, SMCO2, SMCO3, SMCO4,
SMCR8, SMDT1, SMG1, SMG6, SMG7, SMG8, SMG9, SMIM14, SMIM19, SMIM20, SMIM23, SMIM29, SMIM7, SMIM8, SMN2, SMO, SMOC1, SMOX, SMPD1, SMPDL3A, SMPDL3B, SMS, SMTN, SMTNL1, SMTNL2,
SMURF1, SMYD2, SMYD3, SMYD4, SMYD5, SNAI1, SNAI2, SNAI3, SNAP23, SNAP29, SNAP47, SNAP91, SNAPIN, SNCAIP, SNCG, SND1, SNED1, SNF8, SNN, SNORC, SNRK, SNRNP200, SNRNP25, SNRNP27, SNRNP35,
SNRNP40, SNRNP70, SNRPA, SNRPA1, SNRPC, SNRPD1, SNRPD2, SNRPD3, SNRPG, SNTN, SNU13, SNUPN, SNW1, SNX1, SNX11, SNX12, SNX14, SNX15, SNX16, SNX17, SNX19, SNX2, SNX21, SNX25, SNX29,
SNX3, SNX30, SNX31, SNX32, SNX33, SNX4, SNX5, SNX6, SNX7, SNX8, SNX9, SOBP, SOCS1, SOCS2, SOCS3, SOCS4, SOCS5, SOCS6, SOCS7, SOD1, SOD2, SOD3, SON, SORBS1, SORBS2,
SORBS3, SORCS1, SORCS3, SORD, SORL1, SORT1, SOS1, SOS2, SOWAHA, SOWAHB, SOWAHC, SOX11, SOX17, SOX2, SOX30, SOX4, SOX6, SOX7, SOX8, SOX9, SP1, SP100, SP110, SP2, SP3,
SP4, SP6, SPA17, SPACA9, SPAG1, SPAG16, SPAG17, SPAG5, SPAG7, SPAG8, SPAG9, SPANXB1, SPANXC, SPANXD, SPANXN4, SPARC, SPART, SPAST, SPATA12, SPATA18, SPATA2, SPATA20, SPATA21, SPATA24, SPATA2L,
SPATA31F1, SPATA31G1, SPATA31J1, SPATA32, SPATA33, SPATA45, SPATA6, SPATA6L, SPATA9, SPATC1, SPATS2, SPC25, SPCS2, SPCS3, SPDL1, SPDYC, SPDYE4, SPECC1, SPEF1, SPEG, SPEN, SPG11, SPG21, SPHK1, SPHKAP,
SPIC, SPICE1, SPIDR, SPIN1, SPIN2A, SPIN2B, SPINDOC, SPINK13, SPINK4, SPINK6, SPINK8, SPINK9, SPINT1, SPINT3, SPIRE1, SPIRE2, SPMAP1, SPMIP10, SPMIP3, SPMIP8, SPMIP9, SPN, SPNS1, SPOCK1, SPOCK2,
SPON2, SPOPL, SPP1, SPPL2A, SPR, SPRED1, SPRING1, SPRY1, SPRY2, SPRY3, SPRY4, SPRYD3, SPRYD7, SPSB3, SPTAN1, SPTB, SPTBN1, SPTLC1, SPTY2D1, SPX, SPZ1, SQLE, SQOR, SQSTM1, SRA1,
SRARP, SRBD1, SRC, SRCAP, SRCIN1, SRD5A1, SRD5A3, SREBF2, SREK1, SREK1IP1, SRF, SRFBP1, SRGAP2, SRGAP3, SRM, SRMS, SRP19, SRP54, SRP72, SRPK1, SRPK2, SRPK3, SRPX2, SRR, SRRD,
SRRM1, SRRM2, SRRM3, SRRM4, SRRT, SRSF1, SRSF10, SRSF11, SRSF2, SRSF3, SRSF4, SRSF5, SRSF6, SRY, SS18, SS18L1, SS18L2, SSB, SSBP1, SSBP2, SSC5D, SSH1, SSH2, SSH3, SSMEM1,
SSR1, SSR3, SSR4, SSTR1, SSTR2, SSX1, SSX2, SSX2B, SSX2IP, SSX3, SSX4, SSX5, ST13, ST18, ST3GAL1, ST3GAL2, ST3GAL3, ST3GAL4, ST3GAL5, ST3GAL6, ST6GALNAC1, ST6GALNAC4, ST7, ST7-OT4, ST8SIA1,
ST8SIA4, ST8SIA5, ST8SIA6, STAB1, STAB2, STAC, STAC2, STAG1, STAG2, STAG3, STAM, STAM2, STAMBP, STAMBPL1, STAP1, STAP2, STARD10, STARD3, STARD3NL, STARD4, STARD5, STARD6, STARD7, STARD8, STARD9,
STAT2, STAT3, STAT4, STAT5A, STAT5B, STAT6, STAU1, STAU2, STC2, STEAP1, STEAP2, STEAP3, STEEP1, STIM1, STIM2, STING1, STIP1, STK10, STK11, STK11IP, STK16, STK17A, STK17B, STK26, STK32B,
STK32C, STK33, STK35, STK36, STK38, STK38L, STK4, STKLD1, STMN1, STMN4, STOM, STOML1, STOML2, STOML3, STON1, STON2, STOX1, STPG3, STRA13, STRADB, STRAP, STRC, STRIP1, STRIP2, STRN,
STRN3, STS, STT3A, STUB1, STX10, STX11, STX12, STX16, STX17, STX18, STX19, STX2, STX3, STX4, STX6, STX7, STX8, STXBP1, STXBP2, STXBP3, STXBP4, STXBP6, STYXL1, STYXL2, SUB1,
SUCLA2, SUCLG1, SUCLG2, SUCO, SUDS3, SUFU, SUGCT, SUGP1, SUGP2, SUGT1, SULF1, SULF2, SULT1C3, SULT2B1, SUMF1, SUMF2, SUMO1, SUMO2, SUMO3, SUMO4, SUN2, SUOX, SUPT16H, SUPT20H, SUPT3H,
SUPT4H1, SUPT5H, SUPT6H, SUPT7L, SUPV3L1, SURF1, SURF2, SURF6, SUSD2, SUSD4, SUSD5, SUSD6, SV2B, SVBP, SVIL, SVIP, SVOP, SVOPL, SWAP70, SWI5, SWSAP1, SWT1, SYAP1, SYBU, SYCE3,
SYCP2L, SYDE1, SYF2, SYK, SYMPK, SYN1, SYNC, SYNCRIP, SYNDIG1L, SYNE1, SYNE2, SYNE3, SYNGR2, SYNGR3, SYNGR4, SYNJ1, SYNJ2, SYNJ2BP, SYNPO, SYNPO2, SYNPO2L, SYNRG, SYPL1, SYPL2, SYT10,
SYT12, SYT13, SYT14, SYT15, SYT16, SYT17, SYT2, SYT4, SYT5, SYT6, SYT8, SYT9, SYTL1, SYTL2, SYTL3, SYTL4, SYTL5, SYVN1, SZRD1, SZT2, TAAR1, TAAR5, TAB1, TAB3, TAC1,
TACC1, TACC2, TACC3, TACO1, TACR3, TACSTD2, TADA1, TADA2B, TADA3, TAF1, TAF10, TAF12, TAF13, TAF15, TAF1A, TAF4, TAF4B, TAF5, TAF6, TAF6L, TAF7, TAF8, TAF9B, TAFA2, TAFA3,
TAFA5, TAFAZZIN, TAGAP, TALDO1, TAMALIN, TAMM41, TANC2, TANGO2, TANGO6, TANK, TAOK1, TAOK2, TAOK3, TAPBPL, TAPT1, TARBP1, TARBP2, TARDBP, TARM1, TARS1, TARS2, TAS1R1, TAS2R39, TAS2R42, TASOR,
TASOR2, TASP1, TATDN1, TATDN2, TATDN3, TBATA, TBC1D1, TBC1D12, TBC1D13, TBC1D14, TBC1D15, TBC1D16, TBC1D19, TBC1D20, TBC1D21, TBC1D22A, TBC1D22B, TBC1D23, TBC1D24, TBC1D25, TBC1D26, TBC1D2B, TBC1D3, TBC1D30, TBC1D31,
TBC1D32, TBC1D3B, TBC1D3C, TBC1D3F, TBC1D3H, TBC1D4, TBC1D5, TBC1D8B, TBC1D9, TBC1D9B, TBCA, TBCB, TBCC, TBCE, TBCEL, TBCK, TBKBP1, TBL1X, TBL1XR1, TBL1Y, TBL3, TBP, TBPL2, TBR1, TBX10,
TBX18, TBX19, TBX2, TBX21, TBX22, TBX3, TBX4, TBX5, TBXAS1, TBXT, TC2N, TCAF2, TCEA1, TCEA2, TCEA3, TCEAL1, TCEAL2, TCEAL3, TCEAL5, TCEAL6, TCEAL7, TCEAL9, TCEANC2, TCERG1, TCF12,
TCF20, TCF21, TCF25, TCF3, TCF4, TCF7, TCF7L2, TCFL5, TCHH, TCHP, TCIRG1, TCN1, TCOF1, TCP1, TCP10L2, TCP11L1, TCP11L2, TCTA, TCTN1, TCTN2, TDG, TDO2, TDRD1, TDRD10, TDRD12,
TDRD15, TDRD3, TDRD5, TDRD7, TDRKH, TDRP, TEAD3, TEC, TECPR1, TECPR2, TEDC1, TEK, TEKT2, TEKT4, TEKTIP1, TEKTL1, TELO2, TENM1, TENM2, TENM3, TENT4A, TENT4B, TENT5A, TENT5D, TERB1,
TERB2, TERF2, TERF2IP, TES, TESC, TESK2, TESMIN, TESPA1, TET1, TET2, TET3, TEX12, TEX13B, TEX22, TEX26, TEX29, TEX35, TEX47, TEX9, TF, TFAM, TFAP2A, TFAP2B, TFAP2C, TFAP2D,
TFAP4, TFB1M, TFB2M, TFDP1, TFDP2, TFE3, TFEC, TFF3, TFG, TFPI, TFPT, TFR2, TFRC, TGDS, TGFA, TGFB1, TGFB1I1, TGFB3, TGFBI, TGFBR3, TGFBRAP1, TGIF1, TGIF2LY, TGM2, TGM5,
TGM6, TGOLN2, TGS1, THADA, THAP10, THAP11, THAP12, THAP2, THAP4, THAP5, THAP7, THAP9, THBS1, THBS2, THEM4, THEM6, THEMIS2, THG1L, THNSL1, THOC2, THOC3, THOC6, THOC7, THOP1, THRA,
THRAP3, THRB, THRSP, THSD1, THSD4, THSD7B, THUMPD1, THUMPD2, THUMPD3, THYN1, TIAM1, TIAM2, TICAM1, TIFA, TIGAR, TIGD1, TIGD3, TIGD4, TIGD6, TIGD7, TIMCC, TIMM10, TIMM10B, TIMM13, TIMM17A,
TIMM17B, TIMM21, TIMM23B, TIMM29, TIMM44, TIMM50, TIMM8A, TIMM8B, TIMM9, TIMMDC1, TIMP1, TIMP2, TIMP3, TIMP4, TINAG, TIPARP, TIPE3, TIPIN, TIPRL, TJAP1, TJP1, TJP2, TJP3, TK1, TK2,
TKFC, TKT, TLCD1, TLCD2, TLCD4, TLDC2, TLE1, TLE2, TLE3, TLK1, TLN1, TLN2, TLR3, TLR4, TLR5, TLR7, TLR9, TLX3, TM2D1, TM2D2, TM2D3, TM4SF1, TM7SF2, TM7SF3, TM9SF1,
TM9SF2, TM9SF3, TM9SF4, TMA16, TMBIM1, TMBIM6, TMC1, TMC2, TMC3, TMC4, TMC5, TMC6, TMC7, TMCC2, TMCC3, TMCO4, TMCO6, TMED1, TMED10, TMED2, TMED3, TMED4, TMED5, TMED6, TMED9,
TMEFF2, TMEM107, TMEM108, TMEM109, TMEM114, TMEM115, TMEM119, TMEM120B, TMEM121, TMEM123, TMEM126A, TMEM126B, TMEM127, TMEM131, TMEM131L, TMEM132C, TMEM132E-DT, TMEM138, TMEM139, TMEM140, TMEM141, TMEM143, TMEM144, TMEM150A, TMEM151A,
TMEM154, TMEM156, TMEM160, TMEM163, TMEM164, TMEM165, TMEM168, TMEM17, TMEM170B, TMEM175, TMEM176A, TMEM176B, TMEM178A, TMEM18, TMEM181, TMEM184B, TMEM184C, TMEM192, TMEM196, TMEM200A, TMEM200C, TMEM204, TMEM205, TMEM208, TMEM214,
TMEM215, TMEM222, TMEM223, TMEM225, TMEM229A, TMEM229B, TMEM230, TMEM231, TMEM232, TMEM233, TMEM234, TMEM245, TMEM248, TMEM25, TMEM252, TMEM254, TMEM255A, TMEM255B, TMEM258, TMEM259, TMEM26, TMEM260, TMEM266, TMEM268, TMEM35B,
TMEM38A, TMEM38B, TMEM39A, TMEM39B, TMEM43, TMEM44, TMEM45A, TMEM45B, TMEM47, TMEM51-AS2, TMEM52B, TMEM60, TMEM61, TMEM62, TMEM63B, TMEM63C, TMEM64, TMEM65, TMEM67, TMEM68, TMEM70, TMEM71, TMEM74, TMEM86A, TMEM86B,
TMEM87A, TMEM87B, TMEM88, TMEM8B, TMEM9, TMEM94, TMEM98, TMEM9B, TMF1, TMIE, TMIGD1, TMIGD2, TMLHE, TMOD3, TMPO, TMPPE, TMPRSS11B, TMPRSS11D, TMPRSS11F, TMPRSS12, TMPRSS15, TMPRSS3, TMPRSS4, TMPRSS7, TMPRSS9,
TMSB4X, TMTC1, TMTC2, TMTC3, TMTC4, TMUB1, TMUB2, TMX1, TMX2, TMX3, TMX4, TNC, TNFAIP2, TNFAIP3, TNFAIP6, TNFAIP8, TNFRSF10B, TNFRSF10C, TNFRSF11A, TNFRSF11B, TNFRSF12A, TNFRSF13B, TNFRSF14, TNFRSF17, TNFRSF19,
TNFRSF1A, TNFRSF1B, TNFRSF21, TNFRSF8, TNFRSF9, TNFSF10, TNFSF12, TNFSF13B, TNFSF14, TNFSF15, TNFSF18, TNFSF4, TNFSF9, TNIK, TNIP1, TNIP2, TNIP3, TNK2, TNKS, TNMD, TNN, TNNI1, TNPO1, TNPO3, TNR,
TNRC18, TNRC6A, TNS1, TNS3, TNS4, TOB1, TOGARAM1, TOGARAM2, TOLLIP, TOM1, TOM1L1, TOM1L2, TOMM20, TOMM22, TOMM34, TOMM40, TOMM5, TOMM6, TOMM70, TOP1, TOP1MT, TOP2A, TOP2B, TOP3A, TOP6BL,
TOPAZ1, TOPBP1, TOPORS, TOR1A, TOR1AIP1, TOR1AIP2, TOR1B, TOR3A, TOR4A, TOX, TOX4, TP53, TP53AIP1, TP53BP1, TP53BP2, TP53I3, TP53RK, TP63, TP73, TPBG, TPCN2, TPD52, TPD52L1, TPD52L2, TPGS2,
TPH1, TPH2, TPI1, TPK1, TPM1, TPM3, TPMT, TPP1, TPP2, TPPP, TPPP2, TPR, TPRG1, TPRKB, TPRN, TPRX1, TPST1, TPST2, TPT1, TPX2, TRA2B, TRABD, TRABD2A, TRADD, TRAF1,
TRAF2, TRAF3IP2, TRAF4, TRAF5, TRAF6, TRAFD1, TRAIP, TRAK1, TRAK2, TRAM2, TRANK1, TRAP1, TRAPPC1, TRAPPC11, TRAPPC12, TRAPPC14, TRAPPC2, TRAPPC2L, TRAPPC3, TRAPPC4, TRAPPC5, TRAPPC6A, TRAPPC6B, TRAPPC8, TRAPPC9,
TRARG1, TRDMT1, TREM1, TREM2, TREML2, TREML4, TRERF1, TREX1, TRH, TRIAP1, TRIB2, TRIB3, TRIM11, TRIM13, TRIM14, TRIM17, TRIM2, TRIM21, TRIM22, TRIM23, TRIM24, TRIM25, TRIM28, TRIM3, TRIM32,
TRIM33, TRIM35, TRIM36, TRIM38, TRIM41, TRIM42, TRIM43, TRIM44, TRIM46, TRIM49C, TRIM5, TRIM50, TRIM52, TRIM55, TRIM58, TRIM59, TRIM61, TRIM64C, TRIM65, TRIM66, TRIM67, TRIM68, TRIM69, TRIM7, TRIM71,
TRIM73, TRIM8, TRIML1, TRIML2, TRIO, TRIOBP, TRIP11, TRIP12, TRIP13, TRIP4, TRIP6, TRIR, TRMT1, TRMT10C, TRMT112, TRMT13, TRMT1L, TRMT2A, TRMT2B, TRMT5, TRMT6, TRMT61B, TRMT9B, TRNAU1AP, TRNT1,
TRO, TROAP, TRPA1, TRPC1, TRPC4AP, TRPC6, TRPC7, TRPM1, TRPM2, TRPM4, TRPM5, TRPM6, TRPM7, TRPM8, TRPT1, TRPV2, TRPV6, TRRAP, TRUB2, TSACC, TSC1, TSC2, TSC22D2, TSC22D4, TSEN2,
TSEN34, TSFM, TSG101, TSGA10, TSHR, TSHZ1, TSHZ2, TSHZ3, TSKS, TSKU, TSLIG1, TSLIG2, TSLIG3A, TSLIG3B, TSLIG3C, TSNAX, TSNAXIP1, TSPAN1, TSPAN12, TSPAN13, TSPAN14, TSPAN15, TSPAN16, TSPAN19, TSPAN2,
TSPAN31, TSPAN32, TSPAN33, TSPAN4, TSPAN6, TSPAN9, TSPEAR, TSPO, TSPOAP1, TSPYL1, TSPYL2, TSPYL4, TSR1, TSR2, TSR3, TST, TSTD1, TSTD2, TTC1, TTC12, TTC14, TTC16, TTC17, TTC19, TTC21A,
TTC21B, TTC22, TTC23, TTC24, TTC27, TTC3, TTC31, TTC32, TTC33, TTC38, TTC4, TTC5, TTC7A, TTC7B, TTC8, TTC9C, TTF1, TTF2, TTI2, TTK, TTLL1, TTLL10, TTLL12, TTLL13, TTLL2,
TTLL4, TTLL6, TTLL7, TTLL8, TTLL9, TTN, TTPAL, TTYH1, TUBA1A, TUBA1B, TUBA1C, TUBA3C, TUBA3E, TUBA4A, TUBA8, TUBAL3, TUBB1, TUBB2A, TUBB2B, TUBB3, TUBB4A, TUBB4B, TUBB6, TUBB8, TUBD1,
TUBE1, TUBG1, TUBG2, TUBGCP2, TUBGCP3, TUBGCP4, TUBGCP5, TUBGCP6, TUFM, TUFT1, TULP2, TULP3, TULP4, TUSC3, TUT7, TVP23A, TWF1, TWF2, TWNK, TWSG1, TXK, TXLNA, TXLNB, TXLNG, TXN,
TXN2, TXNDC11, TXNDC12, TXNDC15, TXNDC16, TXNDC17, TXNDC5, TXNDC8, TXNDC9, TXNIP, TXNL1, TXNRD1, TXNRD2, TYK2, TYMP, TYMS, TYMSOS, TYROBP, TYW1, TYW2, TYW3, TYW5, U2AF1, U2AF1L4, U2AF2,
U2SURP, UACA, UAP1L1, UBA1, UBA2, UBA3, UBA5, UBA52, UBA7, UBAC1, UBAC2, UBALD1, UBAP1, UBAP2, UBAP2L, UBASH3B, UBB, UBC, UBE2C, UBE2D1, UBE2D2, UBE2D4, UBE2E1, UBE2E2, UBE2E3,
UBE2F, UBE2G1, UBE2H, UBE2I, UBE2J1, UBE2K, UBE2L3, UBE2L6, UBE2M, UBE2N, UBE2NL, UBE2QL1, UBE2S, UBE2U, UBE2W, UBE2Z, UBE3A, UBE3B, UBE3C, UBE3D, UBE4A, UBE4B, UBFD1, UBL4A, UBL4B,
UBL7, UBLCP1, UBQLN1, UBQLN2, UBQLNL, UBR2, UBR3, UBR5, UBR7, UBTD2, UBTF, UBXN1, UBXN10, UBXN11, UBXN2B, UBXN4, UBXN6, UBXN7, UCHL3, UCHL5, UCK1, UCKL1, UCMA, UCN, UCN3,
UCP1, UCP2, UCP3, UEVLD, UFC1, UFL1, UFM1, UFSP1, UFSP2, UGCG, UGDH, UGGT1, UGGT2, UGT8, UHRF2, ULBP1, ULK2, ULK3, ULK4, UMPS, UNC13A, UNC13B, UNC13C, UNC45A, UNC50,
UNC5B, UNC5C, UNC5CL, UNC5D, UNC93A, UNC93B1, UNG, UNK, UPF1, UPF3A, UPF3B, UPK1B, UPK3B, UQCC1, UQCC2, UQCC3, UQCC4, UQCC5, UQCC6, UQCRB, UQCRC1, UQCRC2, UQCRFS1, UQCRH, UQCRQ,
URB1, URB2, URGCP, URM1, UROC1, UROD, UROS, USE1, USF1, USF3, USH1C, USH1G, USO1, USP1, USP10, USP12, USP13, USP14, USP15, USP17L10, USP17L13, USP17L15, USP17L18, USP17L2, USP17L20,
USP17L21, USP2, USP20, USP21, USP22, USP24, USP25, USP28, USP29, USP30, USP31, USP32, USP33, USP34, USP4, USP40, USP42, USP43, USP44, USP45, USP46, USP47, USP48, USP49, USP5,
USP53, USP54, USP6NL, USP7, USP8, USP9X, USPL1, UST, UTP11, UTP14A, UTP14C, UTP18, UTP23, UTP25, UTP3, UTP4, UTP6, UTRN, UTS2, UTS2B, UTY, UXS1, UXT, VAC14, VAMP4,
VAMP5, VAMP7, VAMP8, VANGL1, VAPA, VAPB, VASH1, VASH2, VASP, VAT1, VAT1L, VAV1, VAV2, VAV3, VBP1, VCAN, VCF1, VCF2, VCL, VCP, VCPIP1, VCPKMT, VDAC1, VDAC2, VEGFA,
VEGFD, VENTX, VEPH1, VEZF1, VEZT, VGLL4, VIL1, VIM, VIP, VIPAS39, VIPR1, VIPR2, VIRMA, VIT, VKORC1, VKORC1L1, VLDLR, VMA12, VMA22, VMO1, VMP1, VNN3P, VPREB1, VPREB3, VPS13A,
VPS13C, VPS16, VPS18, VPS25, VPS26A, VPS26B, VPS26C, VPS28, VPS29, VPS33A, VPS35, VPS36, VPS37A, VPS37B, VPS37C, VPS37D, VPS41, VPS45, VPS4A, VPS50, VPS51, VPS53, VPS8, VPS9D1, VRK1,
VRK2, VRK3, VRTN, VSIG1, VSIG10, VSIG2, VSIR, VSTM1, VSTM2A, VSTM2L, VSTM4, VSTM5, VTA1, VTI1A, VTI1B, VWA1, VWA2, VWA3A, VWA5A, VWA5B1, VWA5B2, VWA8, VWCE, VWDE, VXN,
WAC, WAPL, WAS, WASF1, WASF2, WASF3, WASH4P, WASHC2A, WASHC4, WASHC5, WASL, WBP1, WBP11, WBP1L, WBP4, WDCP, WDFY1, WDFY3, WDFY4, WDHD1, WDPCP, WDR1, WDR11, WDR12, WDR13,
WDR18, WDR19, WDR20, WDR24, WDR25, WDR26, WDR3, WDR31, WDR33, WDR35, WDR36, WDR37, WDR41, WDR43, WDR44, WDR45B, WDR46, WDR47, WDR48, WDR53, WDR54, WDR55, WDR5B, WDR62, WDR64,
WDR7, WDR72, WDR73, WDR75, WDR77, WDR81, WDR83, WDR86, WDR87, WDR88, WDR89, WDR90, WDR91, WDR93, WDR97, WDTC1, WEE1, WEE2, WFDC1, WFDC2, WFDC3, WFDC5, WFDC8, WFIKKN2, WFS1,
WHAMM, WHRN, WIF1, WIPF2, WIPF3, WIPI1, WIPI2, WIZ, WNK1, WNK2, WNK3, WNK4, WNT10A, WNT16, WNT2, WNT4, WNT7A, WNT7B, WNT8A, WNT8B, WNT9A, WNT9B, WRAP53, WRAP73, WRN,
WRNIP1, WSB2, WSCD1, WSCD2, WT1, WTAP, WWC1, WWC2, WWC3, WWOX, WWP1, WWP2, WWTR1, XAF1, XAGE2, XAGE3, XAGE5, XCR1, XIAP, XIRP2, XK, XKR3, XKR4, XKR6, XKR9,
XPA, XPC, XPNPEP1, XPNPEP2, XPO1, XPO5, XPOT, XPR1, XRCC1, XRCC4, XRCC5, XRCC6, XRN1, XRN2, XTBD1, XYLB, XYLT1, YAE1, YAF2, YAP1, YARS1, YARS2, YBEY, YBX1, YES1,
YG018, YI025, YI029, YIF1A, YIF1B, YIPF2, YIPF3, YIPF4, YIPF6, YIPF7, YJU2, YJU2B, YK004, YK019, YKT6, YLPM1, YOD1, YP010, YPEL1, YPEL2, YPEL3, YPEL4, YPEL5, YQ037, YS003,
YS045, YTHDC1, YTHDC2, YTHDF2, YWHAB, YWHAE, YWHAG, YWHAH, YWHAQ, YWHAZ, YY1, YY1AP1, YY2, ZAP70, ZAR1L, ZBED10P, ZBED11, ZBED2, ZBED4, ZBED5, ZBED8, ZBED8L, ZBTB1, ZBTB10, ZBTB11,
ZBTB14, ZBTB17, ZBTB2, ZBTB20, ZBTB24, ZBTB25, ZBTB26, ZBTB3, ZBTB33, ZBTB34, ZBTB35, ZBTB37, ZBTB39, ZBTB4, ZBTB41, ZBTB44, ZBTB45, ZBTB46, ZBTB48, ZBTB5, ZBTB6, ZBTB7A, ZBTB7B, ZBTB7C, ZBTB8A,
ZC2HC1A, ZC2HC1B, ZC2HC1C, ZC3H10, ZC3H11A, ZC3H11D, ZC3H12A, ZC3H12B, ZC3H12C, ZC3H13, ZC3H14, ZC3H15, ZC3H18, ZC3H4, ZC3H6, ZC3HAV1, ZC3HAV1L, ZC3HC1, ZCCHC10, ZCCHC2, ZCCHC24, ZCCHC3, ZCCHC4, ZCCHC7, ZCCHC8,
ZCCHC9, ZCWPW1, ZCWPW2, ZDHHC1, ZDHHC11, ZDHHC11B, ZDHHC12, ZDHHC17, ZDHHC18, ZDHHC20, ZDHHC23, ZDHHC24, ZDHHC3, ZDHHC5, ZDHHC6, ZDHHC7, ZDHHC8, ZDHHC9, ZEB1, ZFAND1, ZFAND2A, ZFAND2B, ZFAND3, ZFAND5, ZFAND6,
ZFC3H1, ZFHX2, ZFHX3, ZFHX4, ZFP14, ZFP2, ZFP28, ZFP30, ZFP36, ZFP36L1, ZFP36L2, ZFP41, ZFP42, ZFP64, ZFP69B, ZFP90, ZFPL1, ZFPM2, ZFR, ZFR2, ZFTRAF1, ZFX, ZFY, ZFYVE1, ZFYVE16,
ZFYVE19, ZFYVE27, ZG16, ZGPAT, ZHX2, ZHX3, ZIC1, ZIC3, ZIK1, ZIM3, ZKSCAN1, ZKSCAN2, ZKSCAN3, ZKSCAN4, ZKSCAN5, ZKSCAN7, ZKSCAN8, ZMAT1, ZMAT2, ZMAT5, ZMPSTE24, ZMYM2, ZMYM3, ZMYM4, ZMYM5,
ZMYND10, ZMYND11, ZMYND19, ZMYND8, ZNF114, ZNF121, ZNF124, ZNF132, ZNF134, ZNF135, ZNF140, ZNF142, ZNF143, ZNF146, ZNF148, ZNF16, ZNF165, ZNF169, ZNF174, ZNF18, ZNF180, ZNF181, ZNF184, ZNF185, ZNF189,
ZNF19, ZNF195, ZNF20, ZNF200, ZNF207, ZNF211, ZNF213, ZNF215, ZNF217, ZNF219, ZNF22, ZNF222, ZNF226, ZNF227, ZNF23, ZNF232, ZNF233, ZNF235, ZNF236, ZNF239, ZNF24, ZNF248, ZNF25, ZNF250, ZNF263,
ZNF266, ZNF268, ZNF274, ZNF275, ZNF277, ZNF280A, ZNF280C, ZNF280D, ZNF282, ZNF287, ZNF296, ZNF3, ZNF300, ZNF304, ZNF317, ZNF318, ZNF320, ZNF321P, ZNF322, ZNF326, ZNF329, ZNF341, ZNF343, ZNF345, ZNF346,
ZNF347, ZNF35, ZNF354A, ZNF354B, ZNF354C, ZNF362, ZNF366, ZNF37A, ZNF382, ZNF383, ZNF384, ZNF391, ZNF394, ZNF397, ZNF407, ZNF410, ZNF414, ZNF415, ZNF417, ZNF419, ZNF420, ZNF428, ZNF436, ZNF438, ZNF439,
ZNF44, ZNF440, ZNF443, ZNF445, ZNF449, ZNF45, ZNF451, ZNF454, ZNF460, ZNF461, ZNF462, ZNF467, ZNF470, ZNF471, ZNF473, ZNF474, ZNF48, ZNF480, ZNF484, ZNF487, ZNF488, ZNF497, ZNF500, ZNF501, ZNF503,
ZNF507, ZNF511, ZNF512, ZNF513, ZNF514, ZNF516, ZNF518B, ZNF521, ZNF526, ZNF527, ZNF530, ZNF540, ZNF541, ZNF543, ZNF544, ZNF546, ZNF547, ZNF548, ZNF549, ZNF550, ZNF554, ZNF557, ZNF558, ZNF559, ZNF565,
ZNF566, ZNF567, ZNF569, ZNF570, ZNF572, ZNF573, ZNF577, ZNF579, ZNF580, ZNF581, ZNF583, ZNF584, ZNF586, ZNF587, ZNF589, ZNF592, ZNF593, ZNF596, ZNF598, ZNF599, ZNF607, ZNF608, ZNF609, ZNF610, ZNF613,
ZNF614, ZNF615, ZNF618, ZNF619, ZNF620, ZNF622, ZNF623, ZNF624, ZNF626, ZNF638, ZNF639, ZNF641, ZNF644, ZNF646, ZNF649, ZNF652, ZNF653, ZNF654, ZNF655, ZNF66, ZNF660, ZNF662, ZNF665, ZNF667, ZNF668,
ZNF669, ZNF670, ZNF671, ZNF672, ZNF674, ZNF677, ZNF678, ZNF682, ZNF683, ZNF687, ZNF689, ZNF69, ZNF691, ZNF695, ZNF696, ZNF699, ZNF7, ZNF70, ZNF700, ZNF701, ZNF703, ZNF704, ZNF707, ZNF709, ZNF71,
ZNF710, ZNF711, ZNF717, ZNF736, ZNF74, ZNF740, ZNF747, ZNF749, ZNF750, ZNF75A, ZNF75D, ZNF76, ZNF763, ZNF764, ZNF766, ZNF768, ZNF770, ZNF773, ZNF774, ZNF776, ZNF777, ZNF778, ZNF780A, ZNF780B, ZNF782,
ZNF786, ZNF787, ZNF79, ZNF790, ZNF791, ZNF792, ZNF799, ZNF8, ZNF80, ZNF800, ZNF804A, ZNF804B, ZNF805, ZNF81, ZNF813, ZNF816, ZNF821, ZNF827, ZNF83, ZNF830, ZNF831, ZNF835, ZNF837, ZNF839, ZNF84,
ZNF844, ZNF846, ZNF85, ZNF852, ZNF860, ZNF875, ZNF90, ZNFX1, ZNG1A, ZNG1B, ZNG1E, ZNG1F, ZNHIT1, ZNHIT6, ZNRD2, ZNRF1, ZNRF3, ZP1, ZP4, ZPR1, ZRANB1, ZRANB2, ZRANB3, ZRSR2, ZRSR2P1,
ZSCAN12, ZSCAN16, ZSCAN18, ZSCAN2, ZSCAN20, ZSCAN22, ZSCAN23, ZSCAN29, ZSCAN30, ZSCAN31, ZSCAN32, ZSCAN4, ZSCAN9, ZSWIM1, ZSWIM2, ZSWIM5, ZSWIM6, ZSWIM7, ZSWIM8, ZW10, ZWILCH, ZWINT, ZXDA, ZXDB, ZYG11A,
ZYX
